Rcor3
Mus musculus, miEAA, miRTarBase mature

microRNAs (6):
mmu-miR-709 mmu-miR-101a-3p mmu-miR-466l-3p mmu-miR-101b-3p mmu-miR-3065-5p mmu-miR-144-3p
